GO term: response to water deprivation
Species: Gallus gallus
Database: Gene Ontology annotations
Description: Any process that results in a change in state or activity of a cell or an organism (in terms of movement, secretion, enzyme production, gene expression, etc.) as a result of a water deprivation stimulus, prolonged deprivation of water.
Identifier: GO:0009414
Synonyms: response to dehydration; response to drought; response to thirst
Parent terms: is a response to stress; is a response to water
Aspect: biological process
Evidence codes: IEA electronic annotation

Genes annotated directly (1):
- LRP11 (LDL receptor related protein 11): involved in, IEA
